GOBP_REGULATION_OF_NATURAL_KILLER_CELL_PROLIFERATION
Mus musculus, MSigDB 2026.2.Mm, GO biological process

regulation of natural killer cell proliferation

Exact source: GO:0032817

Members (13):
- Il12b (interleukin 12b)
- Jak2 (Janus kinase 2)
- Il12a (interleukin 12a)
- Il12rb2 (interleukin 12 receptor, beta 2)
- Il18 (interleukin 18)
- Il12rb1 (interleukin 12 receptor, beta 1)
- Stat5b (signal transducer and activator of transcription 5B)
- Tyk2 (tyrosine kinase 2)
- Il23a (interleukin 23, alpha subunit p19)
- Cd244a (CD244 molecule A)
- Ptpn22 (protein tyrosine phosphatase, non-receptor type 22 (lymphoid))
- Il15 (interleukin 15)
- Lep (leptin)
